LncHDAC2
Homo sapiens, LncTarD

Negatively regulated targets (1):
- PTCH1 (patched 1): Liver cancer, transcriptional regulation, self-renewal(+);Hedgehog signaling pathway(+); PMID 30582981

Targets, other relation (1):
- HDAC2 (histone deacetylase 2): Liver cancer, interact with protein, self-renewal(+);Hedgehog signaling pathway(+); PMID 30582981
